Organism: Homo sapiens
Source: miEAA, miRPathDB GO Molecular function mature

microRNAs (1):
hsa-miR-133b

microRNA set: cAMP binding
